Organism: Dictyostelium discoideum
Source: Gene Ontology annotations
Aspect: molecular function
Evidence codes: IBA biological aspect of ancestor

Genes annotated directly: enables, IBA (10):
fut10, fut6, fut3, fut1, fut4, fut2, fut9, fut7, fut5, fut11

GO term: alpha-(1->3)-fucosyltransferase activity
Catalysis of the transfer of an L-fucosyl group from GDP-beta-L-fucose to an acceptor molecule to form an alpha-(1->3) linkage.
Identifier: GO:0046920
Synonyms: alpha(1,3)-fucosyltransferase activity; alpha-(1,3)-fucosyltransferase activity; alpha-1,3-fucosyltransferase activity
Parent terms: is a fucosyltransferase activity
